Organism: Homo sapiens
Source: miEAA, miRPathDB Reactome mature

microRNAs (24):
- hsa-miR-124-3p
- hsa-miR-126-3p
- hsa-miR-133b
- hsa-miR-139-5p
- hsa-miR-145-5p
- hsa-miR-152-3p
- hsa-miR-181a-5p
- hsa-miR-200a-3p
- hsa-miR-200b-3p
- hsa-miR-200c-3p
- hsa-miR-218-5p
- hsa-miR-23b-3p
- hsa-miR-27a-3p
- hsa-miR-29a-3p
- hsa-miR-29b-3p
- hsa-miR-301b-3p
- hsa-miR-3143
- hsa-miR-365a-3p
- hsa-miR-429
- hsa-miR-433-3p
- hsa-miR-4632-3p
- hsa-miR-4734
- hsa-miR-653-5p
- hsa-miR-6716-5p

microRNA set: Signaling by EGFR
